Organism: Mus musculus
Source: MSigDB 2026.2.Mm, GO biological process

Members (405):
Slc26a8, Selenon, Arv1, Slc16a7, Cltrn, Slc7a7, Ptgs2, Pla2g12b, Slc6a7, Myo6, Slc32a1, Slc22a3, Repin1, Fabp5, Atp1a3, Abat, Slco2b1, Slc12a2, Rgs4, Pla2g1b, Agtr2, Slc23a2, Slc7a2, Epm2a, Mfsd12,
Abcg2, Abcb11, Slc25a21, Slc25a22, Arg1, Slc25a35, Slc35g1, Emb, Slc7a12, P2rx7, Arg2, Rbp2, Rgs2, Lhcgr, Slc6a9, Pla2g4a, Crh, Crabp2, Rbp1, Zdhhc5, Irs2, Slc1a3, Sfxn1, Slc7a6, Fabp9,
Mip, Trpc4, Slc22a13, Slc27a1, Pla2r1, Nf1, Slc38a8, P2ry2, Slc47a1, Slc7a11, Agt, Slco2a1, Lep, Ctns, Slc26a1, Mfsd2a, Slco1a8, Prkg1, Apba1, Lrrc8c, Edn1, Slc27a5, Npy5r, Acsl6, Slc7a9,
Erfe, Septin2, Slc6a11, Ceacam1, Trpv1, Kcnk2, Ttyh2, Slc26a6, Slc16a12, Acsl1, Umod, Slc6a6, Pla2g2f, Slco1a5, Hrh3, Slc51a, Slc10a6, Eprs1, Pla2g3, Ntrk2, Slc25a44, Oxt, Nmb, Slc26a3, Lypla1,
Slc26a5, Atp8b1, Aqp8, Kiss1r, Slc25a20, Dtnbp1, Gipc1, Slc25a32, Prkcd, Slc7a14, Fabp2, Avpr1b, Tnfrsf11a, Slc25a29, Nos2, Slc25a15, Abcb1b, Slc16a10, Htr2c, Ucp2, Nat3, Crabp1, Pla2g2e, Slc1a4, Fabp3,
Dpysl2, Slc25a17, Ceacam2, Slc38a11, Nherf1, Slc22a28, Slc38a9, Itgb1, Cck, Slc6a12, Kcnj8, Tnf, Ttyh3, Slco4a1, Slc3a2, Slc38a6, Ppard, Thbs1, Slc27a6, Slc1a5, Slc66a1, Slc15a4, Sfxn5, Cd36, Htr6,
Kmo, Slco1a6, Slc25a38, Snca, Slc35d1, Slc17a6, Slco1c1, Trh, Slc17a7, Slc25a2, Slco1b2, Slco3a1, Pmp2, Slc38a1, Abcc5, Hnf1a, Proca1, Slc36a2, Drd4, Avp, Alb, Mif, Gfap, Slc22a4, Abcd4,
Slc7a10, Slc5a8, Slc38a5, Grm1, Psap, Stxbp1, Slc13a3, Lrp2, Plin2, Acsl5, Pla2g2c, Slc16a6, Slc22a1, Kcnk1, Ces1g, Slc19a1, Slc27a4, Slc3a1, Gm4984, Slc36a1, Il1a, Nmur2, Nr3c1, Il1b, Slc22a29,
Slc7a3, Slc10a7, Vps54, Slc7a4, Slc1a2, Slc22a2, Ntsr1, Slc46a1, Mapk9, Hrh2, Adora1, Abcc3, Slc10a4, Acsl4, Gja1, Slc43a3, Slc6a5, Fabp4, Slc25a1, Arl6ip5, Slc16a11, Anxa1, Slc35d2, Abcc2, Slc6a17,
Abcd3, Grm7, Arl6ip1, Atp5pf, Slc22a26, Tnfsf11, Stard10, Pla2g5, Crot, Map2k6, Pnoc, Per2, Slco1a4, Gabbr1, Htr1a, Slc38a2, Slc17a8, Grm2, Fxyd1, Rbp7, Lrrc8e, Slc26a11, Tspo2, Slc5a6, Got2,
Slc22a27, Slc47a2, Slc36a4, Fabp7, Slc13a5, Slc16a9, Acsl3, Slc22a30, Abcc1, Avpr1a, Slc16a13, Sstr4, Grik1, Abcc4, Casr, Slc22a8, Slc51b, Slco1a7, Slc26a2, Slc10a2, Ptger2, Tmem44, Rab3gap1, Snap25, Kcnj10,
Slco1a1, Psen1, Ptges, AU018091, Slc10a1, Abcd2, Slc16a14, Slc22a7, Slc13a2, Slc25a11, Fabp12, Cyp4f15, Lrrc8b, Cln8, Abcb4, Slc25a45, Ace, Drd2, Il1rn, Sfxn2, Slc6a20a, Slc25a10, Slc6a20b, Pnpla8, Myc,
Slc36a3, Htr1b, Slc7a5, Slc10a3, Cln3, Cacna1a, Bdnf, Slc22a19, Mpc1, Abcc10, Fabp6, Llgl2, Slc1a6, Slc2a1, Apoe, Slc26a4, Pla2g12a, Akt2, Slc17a5, Bdkrb2, Slc38a10, Folr2, Ttyh1, Slc11a1, Aqp9,
Folr1, Fabp1, Sfxn3, Slc27a2, Slc38a3, Abcc8, Syk, Agxt, Slc16a5, Lrrc8d, Pla2g6, Slc6a1, Slc22a6, Sv2a, Pianp, Slc16a8, Slc6a8, Cldn2, Ces1f, Slc26a7, Homer2, Abcc6, Slc7a13, Slc10a5, Cpt1b,
Slc1a1, Best1, Rps6kb1, Nfkbie, Grin2b, Slc23a1, Slc1a7, Slc26a9, Slc6a13, Mpc2, Slc7a8, Slc26a10, Pparg, Akt1, Gnat2, Arhgef11, Pla2g2d, Slc5a12, Slc6a15, Slc6a14, Slc25a18, Syt4, Drd3, Pla2g10, Fis1,
Slc25a13, Acacb, Slc25a26, Slc16a3, Slc27a3, Pak1, Abcb1a, Ces1e, Slc38a4, Slc43a1, Ace2, Slc16a1, Nfe2l1, Lrrc8a, Cpt2, Abcd1, Adora2a, Oc90, Cacnb4, Slc22a22, Pla2g4f, Spx, Slc16a4, Slc38a7, Slc43a2,
Ces1a, Slc25a12, Slc6a19, Slc7a1, Lyn

Set: GOBP_ORGANIC_ACID_TRANSPORT
organic acid transport
Exact source: GO:0015849
